microRNA set: regulation of meiotic cell cycle (GO:0051445)
Species: Homo sapiens
Database: miEAA, GO Annotations indirect mature

microRNAs (247):
hsa-miR-6838-5p, hsa-miR-335-5p, hsa-miR-6072, hsa-miR-6868-5p, hsa-miR-4277, hsa-miR-92b-3p, hsa-miR-1248, hsa-miR-222-3p, hsa-miR-6510-5p, hsa-miR-221-3p, hsa-miR-3613-3p, hsa-miR-33a-3p, hsa-miR-4732-3p, hsa-miR-15b-5p, hsa-let-7b-3p, hsa-miR-204-5p, hsa-miR-4518, hsa-miR-3148, hsa-miR-4443, hsa-miR-449b-5p, hsa-miR-4639-5p, hsa-miR-29b-2-5p, hsa-miR-27a-3p, hsa-miR-223-3p, hsa-miR-6730-5p,
hsa-miR-30a-5p, hsa-miR-192-5p, hsa-miR-3926, hsa-miR-3128, hsa-miR-548am-3p, hsa-miR-3938, hsa-miR-5579-5p, hsa-miR-372-5p, hsa-miR-510-3p, hsa-miR-6808-5p, hsa-miR-6769b-5p, hsa-miR-1266-3p, hsa-miR-29b-3p, hsa-let-7f-1-3p, hsa-miR-605-5p, hsa-miR-370-3p, hsa-miR-6893-5p, hsa-miR-24-3p, hsa-miR-3616-3p, hsa-miR-29c-3p, hsa-miR-548aa, hsa-miR-501-3p, hsa-miR-18a-5p, hsa-miR-1226-5p, hsa-miR-449a,
hsa-miR-4685-5p, hsa-miR-548aq-3p, hsa-miR-548x-3p, hsa-miR-3190-5p, hsa-miR-654-5p, hsa-miR-23b-5p, hsa-miR-491-3p, hsa-miR-5197-3p, hsa-miR-3074-5p, hsa-miR-6823-5p, hsa-miR-4452, hsa-miR-4711-5p, hsa-miR-187-5p, hsa-miR-6512-3p, hsa-miR-4328, hsa-miR-539-5p, hsa-miR-4428, hsa-miR-4436b-3p, hsa-miR-766-3p, hsa-miR-548bb-3p, hsa-miR-6849-3p, hsa-miR-124-3p, hsa-miR-580-5p, hsa-miR-4483, hsa-miR-4666a-3p,
hsa-miR-4721, hsa-miR-1207-5p, hsa-miR-6811-3p, hsa-miR-34a-5p, hsa-miR-548ap-3p, hsa-miR-93-5p, hsa-miR-4668-3p, hsa-miR-4275, hsa-miR-3173-3p, hsa-miR-16-5p, hsa-miR-3612, hsa-miR-338-3p, hsa-miR-125b-5p, hsa-miR-3180-5p, hsa-miR-7977, hsa-miR-7856-5p, hsa-miR-4720-5p, hsa-miR-4311, hsa-miR-106b-5p, hsa-miR-6879-5p, hsa-miR-5701, hsa-miR-23b-3p, hsa-miR-363-5p, hsa-miR-211-5p, hsa-miR-4310,
hsa-miR-6893-3p, hsa-miR-761, hsa-miR-4324, hsa-miR-4715-3p, hsa-miR-373-5p, hsa-miR-548ah-3p, hsa-miR-218-2-3p, hsa-miR-1237-3p, hsa-miR-5006-3p, hsa-miR-616-5p, hsa-miR-29a-3p, hsa-miR-4530, hsa-miR-100-5p, hsa-miR-502-3p, hsa-miR-1283, hsa-miR-34c-5p, hsa-miR-23a-5p, hsa-miR-767-5p, hsa-miR-186-3p, hsa-miR-4632-5p, hsa-miR-383-3p, hsa-miR-6847-3p, hsa-miR-4279, hsa-miR-98-3p, hsa-miR-296-3p,
hsa-miR-3126-3p, hsa-miR-365b-3p, hsa-miR-941, hsa-miR-6837-5p, hsa-miR-4777-3p, hsa-miR-3917, hsa-miR-5681a, hsa-miR-3155b, hsa-miR-215-5p, hsa-miR-7157-5p, hsa-miR-4793-5p, hsa-miR-6814-5p, hsa-miR-4319, hsa-miR-4777-5p, hsa-miR-371b-5p, hsa-miR-3663-3p, hsa-miR-6515-5p, hsa-miR-92a-3p, hsa-miR-6891-3p, hsa-miR-605-3p, hsa-miR-548c-3p, hsa-miR-26b-3p, hsa-miR-193b-3p, hsa-miR-26b-5p, hsa-miR-4477b,
hsa-miR-548j-3p, hsa-miR-519d-5p, hsa-miR-5196-3p, hsa-miR-10a-3p, hsa-miR-548ae-3p, hsa-miR-6891-5p, hsa-miR-214-5p, hsa-miR-1976, hsa-miR-515-5p, hsa-miR-300, hsa-miR-940, hsa-miR-3176, hsa-miR-4733-5p, hsa-miR-484, hsa-miR-6745, hsa-miR-744-5p, hsa-miR-6720-5p, hsa-miR-345-3p, hsa-miR-519e-5p, hsa-miR-381-3p, hsa-miR-548ac, hsa-miR-5583-3p, hsa-miR-183-3p, hsa-miR-548v, hsa-miR-5695,
hsa-miR-188-5p, hsa-miR-145-3p, hsa-miR-4799-3p, hsa-miR-944, hsa-miR-4773, hsa-miR-6748-5p, hsa-miR-1293, hsa-miR-371a-5p, hsa-miR-4432, hsa-miR-1266-5p, hsa-miR-4684-5p, hsa-miR-670-5p, hsa-miR-3922-3p, hsa-let-7b-5p, hsa-miR-6766-5p, hsa-miR-548h-3p, hsa-miR-340-5p, hsa-miR-365a-3p, hsa-miR-1253, hsa-miR-6514-3p, hsa-miR-584-3p, hsa-miR-497-5p, hsa-miR-32-5p, hsa-miR-3155a, hsa-miR-4284,
hsa-miR-424-5p, hsa-miR-3664-3p, hsa-let-7a-3p, hsa-miR-590-3p, hsa-miR-15a-5p, hsa-miR-548d-3p, hsa-miR-3714, hsa-miR-606, hsa-miR-1227-3p, hsa-miR-92a-2-5p, hsa-miR-5186, hsa-miR-4468, hsa-miR-3925-3p, hsa-miR-488-3p, hsa-miR-155-5p, hsa-miR-497-3p, hsa-miR-548t-3p, hsa-miR-4763-3p, hsa-miR-98-5p, hsa-miR-548z, hsa-miR-93-3p, hsa-miR-324-5p, hsa-miR-6771-3p, hsa-miR-548u, hsa-miR-214-3p,
hsa-miR-4470, hsa-miR-195-5p, hsa-miR-6832-3p, hsa-miR-623, hsa-miR-6756-5p, hsa-miR-548s, hsa-miR-6742-5p, hsa-miR-4282, hsa-miR-5588-5p, hsa-miR-548aj-3p, hsa-miR-125a-5p, hsa-miR-650, hsa-miR-340-3p, hsa-miR-4755-5p, hsa-miR-3619-5p, hsa-miR-7843-5p, hsa-miR-6735-5p, hsa-miR-6868-3p, hsa-miR-541-3p, hsa-miR-6769a-5p, hsa-miR-7161-5p, hsa-miR-6827-3p
